Organism: Bos taurus
Source: Gene Ontology annotations
Aspect: biological process
Evidence codes: IEA electronic annotation; ISS sequence or structural similarity

Genes annotated directly (1):
- RWDD3 (RWD domain containing 3): involved in, IEA; ISS

Genes annotated directly: involved in, IEA (5):
- MUL1 (mitochondrial E3 ubiquitin protein ligase 1)
- PIAS3 (protein inhibitor of activated STAT 3)
- GNL3 (G protein nucleolar 3)
- PIAS4 (protein inhibitor of activated STAT 4)
- PIAS1 (protein inhibitor of activated STAT 1)

GO term: positive regulation of protein sumoylation
Any process that activates or increases the frequency, rate or extent of the addition of SUMO groups to a protein.
Identifier: GO:0033235
Synonyms: positive regulation of sumoylation
Parent terms: is a regulation of protein sumoylation; is a positive regulation of protein modification by small protein conjugation or removal
Regulates: positively regulates protein sumoylation
